microRNA set: AACAGAG
Species: Gallus gallus
Database: miEAA, miRBase Seed family mature

microRNAs (1):
- gga-miR-7437-5p
